CTCF 21964334 ChIP-Seq BJAB-B Human
Homo sapiens, Enrichr library ChEA 2022

Study: PMID:21964334
Set type: target genes near binding peaks of a transcription factor in ChIP experiments
Resource: https://maayanlab.cloud/chea3/

Genes (1638):
A2ML1, AAAS, AADACL4, AAMP, ABCA1, ABCA10, ABCA2, ABCD4, ABTB2, ACAN, ACAP3, ACBD4, ACHE, ACP6, ACSF2, ACSF3, ACSS2, ACTR5, ACTRT2, ADAM15, ADAMTS17, ADAMTS8, ADAMTSL4, ADAT1, ADCK2,
ADCK5, ADM, ADNP, ADPRHL1, ADRA2B, ADRM1, AEN, AFAP1L1, AFG2B, AFTPH, AGBL3, AGRN, AGTR1, AHCYL1, AHDC1, AHSA1, AJAP1, AKAP8L, AKR1B1, AKR1C3, ALDH3A1, ALDH3A2, ALG11, ALG3, ALK,
ALKBH2, ALKBH8, ALOX15B, ALPL, AMHR2, AMIGO3, AMN, ANAPC5, ANGEL1, ANGPT1, ANKRD10, ANKRD13B, ANKRD13D, ANKRD17, ANKRD28, ANKRD34A, ANKRD35, ANKRD36B, ANKRD40, ANKRD9, ANP32E, ANXA11, ANXA9, AP1AR, AP2A2,
AP4B1, APEH, APH1A, APOA1, APOBEC1, APOBEC4, APOC1, APOE, ARAF, ARFGAP2, ARG2, ARHGAP12, ARHGAP22, ARHGAP30, ARHGDIA, ARHGEF12, ARHGEF16, ARHGEF17, ARID3B, ARID5B, ARL2, ARMC5, ARMCX4, ARRDC2, ART4,
ARTN, ARV1, ARVCF, ASB16, ASF1B, ASNSD1, ASRGL1, ASTL, ATAD5, ATG16L2, ATG2A, ATG4D, ATG5, ATL2, ATL3, ATOH7, ATOH8, ATP2B4, ATP2C2, ATP6V0D1, ATP6V1F, ATP8B2, ATP8B4, AURKAIP1, AVPI1,
AVPR1A, B3GALNT2, B3GAT2, B3GNT7, B4GALNT2, B4GALT3, B4GALT4, B9D1, BAHCC1, BATF2, BAZ2A, BBC3, BCAM, BCAS2, BCAS4, BCKDK, BCL11A, BCL2L1, BCL2L11, BCL9, BCO2, BDNF, BEND6, BEST1, BEST4,
BICD2, BIRC2, BLID, BMP2, BNIP2, BOD1, BOLA1, BPHL, BRAF, BRF2, BRI3BP, BSND, BTBD10, BTBD8, BTG1, C1QC, C1R, C8B, CA14, CABLES1, CACNA1S, CACNB1, CACYBP, CADM1, CADPS,
CAGE1, CALCA, CALCB, CALD1, CALN1, CAPN2, CAPRIN1, CAPZB, CASP6, CASP7, CASQ1, CASQ2, CBL, CCDC107, CCDC39, CCDC42, CCDC6, CCDC73, CCDC85B, CCDC87, CCDC88B, CCDC97, CCL1, CCL25, CCL27,
CCND1, CCNDBP1, CCR10, CCR5, CCT2, CD160, CD1B, CD55, CD58, CD6, CDC14A, CDC42BPG, CDC42EP2, CDC73, CDH24, CDK2AP1, CDK5RAP3, CDK8, CDK9, CDKL4, CDKN1C, CEACAM3, CEACAM8, CEBPE, CELF2,
CENPF, CENPH, CENPM, CENPN, CEP70, CETP, CFI, CGGBP1, CGN, CHADL, CHD1L, CHD2, CHMP7, CHRM4, CHRNA3, CHRNB4, CHST11, CHST6, CHURC1, CIB1, CIRBP, CKB, CLCF1, CLCN3, CLEC11A,
CLEC12B, CLEC9A, CLIP1, CLPB, CLPTM1, CLSTN2, CLYBL, CMKLR1, CMTM5, CNNM2, CNNM3, CNTNAP4, COG1, COG2, COL13A1, COL14A1, COL1A2, COL8A2, COL9A2, COMMD9, CORO6, COX6A1, COXFA4L2, CPM, CPSF7,
CRABP2, CREB3L4, CREG1, CREM, CRLF3, CRTAC1, CRYBA1, CRYBA2, CRYZ, CSF3, CSNK1D, CSNK2A2, CSRP2, CST9, CSTL1, CTCFL, CTSO, CTTNBP2NL, CTXN1, CUX1, CXCL12, CXCR1, CYB561D1, CYB5R1, CYC1,
CYP17A1, CYP26B1, CYP2R1, CYP3A5, DAAM2, DAOA, DAPP1, DARS2, DCAF16, DCAF8, DCLRE1C, DCN, DCP1A, DCXR, DDAH2, DDB1, DDIT4, DDN, DDOST, DDX1, DDX20, DDX23, DDX27, DDX47, DDX55,
DDX6, DEAF1, DECR1, DEFA6, DENND1B, DENND4B, DGAT2, DHFR, DHRS1, DHRS3, DHRS7B, DIP2B, DIS3L2, DLD, DLG3, DLK2, DLX5, DNAJB2, DNAJB4, DNAJC11, DNASE1, DNASE1L3, DNER, DNM2, DNMBP,
DPF1, DPYSL5, DRC12, DRD3, DSN1, DTWD2, DTX4, DUOXA1, DUSP1, DUSP13B, DUSP2, DUSP5, DVL1, DYNC1H1, DYNC1LI2, DYNLL1, DYNLL2, DYRK3, DZIP1, E2F3, ECM1, EDC4, EDEM2, EEF1A2, EEF2,
EEF2K, EEIG2, EFNA4, EFNA5, EFNB2, EGLN1, EGR2, EGR4, EHBP1L1, EHD1, EIF3E, EIF3F, EIF3G, EIF3M, ELF3, ELK4, ELL, ELL3, ELMO1, ELMO3, ELOF1, EME2, EMILIN1, ENDOD1, ENDOG,
ENO1, ENOSF1, ENSA, ENTPD6, EPB42, EPC1, EPHA4, EPHB2, EPHB6, EPOR, ERCC4, ESAM, ESPN, ESR2, ESRRA, ESYT1, EXO1, EXOSC6, EXT2, EYA3, F5, FAM131C, FAM13B, FAM167A, FAM167B,
FAM177B, FAM199X, FAM20B, FAM32A, FAM43A, FAR1, FASTKD4, FAT3, FAT4, FATE1, FBL, FBXL15, FBXL22, FBXO11, FBXO16, FBXO34, FBXO42, FBXO6, FCRL2, FCRL5, FDPS, FER, FERMT3, FES, FFAR1,
FGF14, FGF9, FGFBP3, FIBCD1, FICD, FIGLA, FIGNL1, FIS1, FKBP7, FLVCR1, FMNL1, FMO1, FMO5, FNDC5, FOXA2, FOXD2, FOXH1, FOXI3, FOXK1, FOXO1, FOXO4, FOXS1, FUBP1, FUCA1, FUT7,
FXYD3, FXYD5, FXYD7, FYN, GAB3, GAB4, GABPB2, GABRG3, GADD45B, GADD45G, GALK1, GALNT14, GALNT4, GALNT8, GAS2, GBGT1, GCH1, GCLM, GDF15, GDF5, GDNF, GDPD3, GFI1, GFM2, GGT5,
GGTA1, GH1, GJA5, GJA8, GJB6, GLCE, GLI1, GLIPR1L2, GLIS2, GMEB1, GMIP, GMPS, GNAS, GNAT1, GNMT, GNPDA1, GPBAR1, GPR108, GPR142, GPR18, GPR183, GPR3, GRB2, GRIN2A, GRIN2C,
GRIN3B, GRK5, GSK3A, GSTP1, GTF3A, GTSE1, GYPE, H6PD, HAL, HAO2, HAPLN2, HAPLN3, HAUS3, HAX1, HBQ1, HCFC1, HCN2, HCN3, HCRTR1, HDAC1, HDAC10, HDAC5, HDDC3, HEATR3, HES3,
HEY1, HGFAC, HIC1, HIPK2, HIPK3, HJURP, HMGA1, HMGN2, HMX3, HNRNPA0, HNRNPA2B1, HNRNPH1, HOXB5, HOXB6, HOXC10, HOXC8, HOXD8, HPDL, HPX, HSD11B2, HSD17B10, HSD17B14, HTR2A, HTR3B, HYAL2,
ICA1, ICA1L, ICAM1, ICAM2, ICMT, IDH1, IFFO1, IFI44L, IFI6, IFITM2, IFNG, IGF1R, IGF2, IGFBP3, IGFBP4, IGFBP5, IGFBP6, IGSF22, IGSF8, IHH, IKZF2, IL12B, IL16, IL19, IL20,
IL26, IL27, IL27RA, IL3, IL6R, IMMT, IMP3, ING5, INHBE, INPP5K, INSIG1, INTS1, IP6K3, IPO7, IQSEC2, IQUB, IRAK4, IRF2BP1, IRF9, ISCU, ISG15, ISG20L2, ISY1, ISYNA1, ITFG2,
ITGA10, ITGA7, ITGA8, ITGB3, ITLN2, ITM2B, ITPK1, ITPR2, IVNS1ABP, JMJD8, JPH1, JPH2, JPH4, JSRP1, JUN, JUND, KAT2A, KAT2B, KAT5, KAZALD1, KBTBD7, KCNA3, KCNB1, KCNE2, KCNH1,
KCNH2, KCNIP2, KCNJ11, KCNJ12, KCNJ2, KCNJ8, KCNJ9, KCNK7, KDM3B, KEAP1, KEL, KHDRBS2, KHNYN, KHSRP, KIF14, KIF1B, KIF21B, KIF22, KIF26B, KIF2C, KIFC2, KISS1R, KLC2, KLHDC8A, KLHDC9,
KLHL12, KLHL22, KLHL30, KLHL36, KLK10, KLRC1, KLRC4, KNCN, KPNA6, KPTN, KREMEN2, KRI1, KRT23, KRT36, KRT39, KRTAP5-11, KRTAP5-5, KRTAP5-6, KRTAP7-1, KRTCAP2, LAMC1, LASP1, LAT2, LCE1F, LCE3A,
LCE4A, LCE5A, LCOR, LCP1, LDB1, LDHC, LDLRAD2, LEMD3, LETM2, LGALS12, LIG4, LILRA4, LIMD1, LIMD2, LINGO1, LIX1L, LMNB1, LMO1, LMO4, LMX1B, LOC391322, LOC93622, LPCAT2, LPCAT3, LPCAT4,
LPXN, LRCH1, LRFN2, LRIG1, LRIG2, LRP10, LRRC20, LRRC24, LRRC34, LRRC36, LRRC37A3, LRRC41, LRRC42, LRRC8C, LRRK1, LRRTM3, LSG1, LSR, LTB4R2, LTBP2, LUM, LYL1, LYNX1, LYPD1, LYPLA2,
LYRM4, LYSMD4, LYST, LZIC, LZTS2, MAF, MAFB, MAGEL2, MAGIX, MAL, MAN1C1, MAN2A1, MAN2B2, MAP1A, MAP1LC3B, MAP2K7, MAP3K5, MAPKBP1, MARCKSL1, MARK2, MARK3, MARK4, MAT2A, MATN1, MATN3,
MBD3, MC1R, MC3R, MCAM, MCL1, MCM10, MCTS1, MDM2, MEAF6, MED17, MEGF8, MEPCE, MERTK, METRN, MEX3B, MGAT4B, MGAT5B, MIF, MIPEP, MITD1, MLLT1, MLLT11, MMAA, MMP11, MMP13,
MMP26, MMP8, MND1, MOAP1, MORN3, MOV10, MPL, MPP2, MPST, MRGPRX4, MRPL11, MRPL17, MRPL23, MRPL4, MRPL42, MRPS10, MRPS11, MRPS12, MRPS21, MSH5, MTF1, MTF2, MTMR11, MTMR3, MUC1,
MUC12, MUCL1, MUS81, MYB, MYCBP2, MYEOV, MYL12A, MYO10, MYO15B, MYO19, MYO1D, MYO1H, MYO7A, MYOC, MYOG, MYOM3, MYOZ1, N4BP2L2, NAB2, NADK, NAE1, NAGK, NAGS, NANOS3, NAP1L1,
NAPA, NAPSA, NAT1, NBN, NBPF10, NCAM2, NCOA4, NCOA5, NCR2, NDUFAB1, NDUFB7, NECAP2, NEGR1, NEK5, NELL1, NES, NETO2, NEURL3, NFASC, NFATC2, NFATC4, NFKB2, NFKBIA, NFKBIE, NFX1,
NHEJ1, NHERF1, NIPAL3, NIPBL, NKAIN1, NKAIN2, NKD1, NKD2, NKTR, NLRP1, NLRP8, NLRX1, NME2, NMT2, NOB1, NOG, NOL9, NOS2, NOTUM, NPAT, NPC2, NPDC1, NPFF, NPM3, NPR1,
NPR2, NPRL2, NPSR1, NPTN, NPW, NQO2, NR3C1, NR6A1, NRN1L, NRP2, NRXN2, NSFL1C, NSMCE4A, NSUN4, NT5C1A, NTF3, NTM, NTNG1, NTRK3, NTS, NUBPL, NUDT17, NUDT21, NUDT7, NUDT8,
NUP205, NUP50, NUP54, NXN, NXPH4, OC90, OLFM2, OLFML2A, OLFML3, OMA1, OPA1, OPCML, OR10A6, OR10R2, OR10X1, OR10Z1, OR2A14, OR2L13, OR2T1, OR4D2, OR4K2, OR4P4, OR51D1, OR56A5, OR6N2,
OR6T1, OR9K2, ORAI1, OSR2, OTOS, OTUD3, OTUD7B, P2RX1, P4HTM, PABPC1L, PAFAH2, PAIP2, PAK6, PAPOLB, PAQR4, PARD6B, PARP6, PAXIP1, PCBD2, PCBP2, PCDH1, PCDH10, PCDH12, PCLO, PCOLCE,
PDE4A, PDE4DIP, PDE5A, PDE8A, PDK2, PDS5A, PDXP, PDZK1, PDZK1IP1, PEAR1, PENK, PEX10, PEX11B, PEX26, PEX5, PFKFB3, PFKFB4, PFKL, PGBD2, PHC1, PHF20L1, PHYH, PI4K2B, PIAS3, PID1,
PIGC, PIGN, PIGV, PIGZ, PIK3AP1, PIK3R2, PIKFYVE, PIM2, PINK1, PIP5K1A, PIP5K1C, PISD, PITPNC1, PITPNM1, PIWIL1, PKD1L1, PKDREJ, PKP3, PLA2G1B, PLCB2, PLCB3, PLCD3, PLD4, PLEK, PLEKHG2,
PLEKHG4, PLEKHG5, PLEKHH3, PLEKHO1, PLK2, PLK3, PLN, PLXDC1, PLXDC2, PLXNA2, PLXNA4, PLXNC1, PMM2, PNMT, POFUT4, POLD4, POLDIP3, POLG, POLM, POLR3B, POLR3C, POLR3GL, POMC, POP5, POP7,
POR, POU2F1, POU2F2, POU6F1, PPA1, PPCDC, PPFIBP2, PPIB, PPM1D, PPM1G, PPM1J, PPOX, PPP1CB, PPP1R3B, PPP1R3C, PPP1R3E, PPP2R1B, PPP2R2A, PPP2R5A, PPP3R1, PPP4R1, PPT2, PRDM4, PREB, PREP,
PRIM2, PRKAB2, PRKAG1, PRLH, PRMT1, PROC, PROX2, PRP4K, PRPF18, PRPF3, PRPF6, PRR14, PRSS22, PRSS27, PRSS35, PSD4, PSMB4, PSMC3IP, PSMC4, PSMD1, PSMD11, PSMD3, PSMD4, PSMG1, PSTK,
PSTPIP2, PTDSS2, PTGER1, PTGER3, PTH2R, PTMA, PTMS, PTP4A2, PTPN11, PTPN2, PTPN7, PTPRA, PTPRCAP, PTPRF, PTPRT, PURA, PXDNL, PXN, PYCARD, PYGO2, QKI, RAB11FIP4, RAB13, RAB37, RABAC1,
RAC3, RAD52, RAD54B, RAD54L, RAD9A, RADIL, RAG1, RAMP1, RAMP3, RANBP10, RAPGEF3, RAPGEF5, RASAL1, RASAL2, RASGEF1B, RASGRP1, RASGRP2, RASIP1, RASL11A, RASL12, RASSF10, RASSF8, RAVER2, RBBP5, RBM15,
RBM17, RBM19, RBM38, RBM4B, RBM8A, RCC1, RCCD1, RCOR1, RCOR2, RCOR3, REG4, RELL2, RELT, REPIN1, REV1, REXO1, RFESD, RFXAP, RGL2, RGMB, RGS10, RGS16, RGS2, RGS4, RHCG,
RHOD, RHOF, RHOG, RILP, RIN3, RIT1, RNASE4, RNASEH2B, RNF207, RNF214, RNFT2, ROM1, ROR1, RP9, RPL11, RPL13, RPL27, RPL36, RPL6, RPP14, RPRD2, RPS10, RPS19, RPS4Y2, RPS6KA4,
RPUSD1, RRBP1, RRH, RSAD1, RSF1, RTBDN, RTF1, RTN2, RTN4RL2, RUNX3, RWDD3, RXRB, RYR3, S100A10, S100A11, S100A14, S100A2, S100A6, S100A9, S1PR1, S1PR2, SAA4, SAAL1, SACK1D, SACK1H,
SATL1, SBF1, SCGB1C1, SCGB1D4, SCGB2A2, SCN4B, SCN5A, SCNN1G, SCRN2, SCUBE1, SDC3, SDK2, SDSL, SEBOX, SEC11A, SEC13, SEC61G, SELL, SELP, SEMA4G, SENP3, SERINC3, SERPINB5, SERPINC1, SERTAD1,
SEZ6L, SF3A3, SF3B4, SFMBT1, SFN, SFRP4, SFTPA2, SGK1, SGPL1, SGSM1, SH2B2, SH2B3, SH2D3A, SH2D4B, SH3BP5L, SH3GLB1, SH3PXD2B, SHBG, SHF, SHROOM1, SIAH2, SIK1, SIK2, SIM1, SIN3A,
SIRT5, SIVA1, SLAIN2, SLAMF6, SLC12A3, SLC16A14, SLC17A7, SLC1A5, SLC22A11, SLC25A22, SLC25A23, SLC25A27, SLC25A45, SLC26A2, SLC26A6, SLC27A5, SLC29A1, SLC2A13, SLC2A2, SLC2A8, SLC30A1, SLC30A4, SLC35B1, SLC37A4, SLC39A13,
SLC43A2, SLC4A2, SLC4A9, SLC5A5, SLC6A16, SLC6A17, SLC6A9, SLC7A5, SLC7A6, SLC7A7, SLC9A1, SLC9A4, SLC9A7, SLIT3, SLITRK5, SMAD2, SMARCC2, SMARCD1, SMCP, SMG7, SMNDC1, SMPD3, SMPDL3A, SMTN, SMUG1,
SNAI3, SNAPC4, SNCG, SND1, SNRPE, SNTB1, SNTG1, SNX27, SOAT1, SOCS3, SOCS7, SOD2, SORL1, SOS1, SOST, SOSTDC1, SOX2, SOX6, SP1, SPEG, SPG7, SPHK1, SPIRE1, SPNS1, SPO11,
SPOCD1, SPR, SPRED1, SPSB4, SRGAP1, SRP9, SSH2, ST3GAL1, ST6GAL1, ST8SIA4, STAG1, STAM2, STAMBP, STARD3, STAT6, STC2, STEAP4, STIM1, STIM2, STK32B, STX16, STX3, STXBP3, SUDS3, SULT1C2,
SUN5, SUOX, SV2A, SYNJ2, SYT12, SYT8, TAF10, TAF12, TAF6L, TAF7, TAGAP, TAGLN2, TAOK2, TARS2, TBC1D21, TBC1D2B, TBC1D4, TBCE, TBX1, TBX6, TCHHL1, TCL1A, TCL1B, TCN2, TCTN3,
TDRD3, TDRKH, TEKT4, TESK1, TESK2, TEX12, TEX264, TFAM, TFEC, TGFB1, TGFB3, TH, THAP11, THBD, THBS1, THBS3, THUMPD1, TIGD2, TIGD6, TIGIT, TIMM22, TIPRL, TLE1, TLE3, TLL2,
TM7SF2, TMBIM6, TMCC2, TMED2, TMEM102, TMEM106A, TMEM106C, TMEM108, TMEM109, TMEM130, TMEM167B, TMEM179B, TMEM192, TMEM201, TMEM39B, TMEM82, TMEM88, TMEM91, TMEM92, TMEM95, TMOD4, TMPRSS9, TMTC2, TNFAIP3, TNFRSF10D,
TNFRSF14, TNFRSF18, TNFRSF8, TNK2, TNNC2, TNNI2, TNNI3, TNNT2, TNNT3, TNR, TOB1, TOMM40L, TOP1MT, TOP3B, TOR3A, TPI1, TPM3, TPR, TRA2A, TRAF5, TRAF6, TRAPPC10, TRAPPC3, TRAPPC5, TRAPPC9,
TRIB2, TRIM13, TRIM34, TRIM46, TRIM5, TRIM54, TRIM69, TRIM8, TRMT112, TRPC4AP, TRPM5, TRPT1, TRRAP, TSC22D2, TSC22D4, TSHR, TSPAN15, TSPAN18, TSSC4, TSTD1, TTC7B, TTL, TTLL1, TTLL11, TUBA1B,
TUT1, TXNIP, TYRO3, TYSND1, UBA2, UBA6, UBAC2, UBC, UBE2E1, UBE2G2, UBE2L6, UBE2Q1, UBE2R2, UBE2T, UBE4A, UBE4B, UBQLN3, UBQLN4, UBTF, UCHL3, UCK2, UFM1, ULBP3, ULK2, UNKL,
UPF3A, UPK2, UROD, USH1C, USH2A, USP1, USP12, USP2, USP22, USP36, VAMP4, VARS2, VASH2, VAT1L, VAV2, VBP1, VCPIP1, VDR, VEGFA, VGLL2, VIM, VKORC1, VMO1, VPS11, VPS13D,
VPS18, VPS26A, VPS35, VPS45, VSIG10L, VSTM2B, VWA5B2, WDR18, WDR38, WDR41, WDR90, WFDC5, WIF1, WIPF3, WNK1, WNT1, WNT7B, WNT9A, WRAP53, WWOX, XIRP1, XKR8, XPR1, YARS2, YBX2,
YME1L1, YOD1, YPEL2, YRDC, YY1, ZBP1, ZBTB12, ZBTB38, ZBTB39, ZBTB42, ZBTB45, ZC3H10, ZDHHC13, ZDHHC24, ZDHHC4, ZFC3H1, ZFP36L2, ZFPM1, ZFYVE9, ZIC2, ZMAT3, ZMYM2, ZMYND10, ZNF121, ZNF140,
ZNF142, ZNF16, ZNF20, ZNF213, ZNF219, ZNF268, ZNF274, ZNF335, ZNF385A, ZNF436, ZNF491, ZNF511, ZNF544, ZNF575, ZNF580, ZNF592, ZNF593, ZNF594, ZNF639, ZNF684, ZNF687, ZNF691, ZNF692, ZNF700, ZNF75D,
ZNF771, ZNF778, ZNF782, ZNF827, ZNF839, ZNF878, ZNRF1, ZPBP, ZRANB2, ZSCAN10, ZSCAN20, ZSCAN21, ZZZ3
